GO term: mitochondrial DNA catabolic process
Species: Drosophila melanogaster
Database: Gene Ontology annotations
Description: The chemical reactions and pathways resulting in the breakdown of mitochondrial DNA.
Identifier: GO:0032043
Synonyms: mitochondrial DNA breakdown; mitochondrial DNA catabolism; mitochondrial DNA degradation; mtDNA breakdown; mtDNA catabolic process; mtDNA catabolism
Parent terms: is a DNA catabolic process; is a mitochondrial DNA metabolic process
Aspect: biological process
Evidence codes: IMP mutant phenotype

Genes annotated directly (1):
- EndoG (Endonuclease G): involved in, IMP PMID:22421049
